Gene list: perilipin
Species: Homo sapiens
Database: Harmonizome dataset GeneRIF Biological Term Annotations
Set type: biological term
Association: gene-biological term associations from literature-supported statements describing functions of genes
Measurement: association by literature curation

Genes (8):
- ABHD5 (abhydrolase domain containing 5, lysophosphatidic acid acyltransferase)
- ESR1 (estrogen receptor 1)
- LIPE (lipase E, hormone sensitive type)
- PLIN1 (perilipin 1)
- PLIN2 (perilipin 2)
- PLIN3 (perilipin 3)
- PLIN5 (perilipin 5)
- PNPLA2 (patatin like domain 2, triacylglycerol lipase)
